Structure: MSpaaaa
Species: Caenorhabditis elegans
Database: Alliance of Genome Resources curated wild-type expression
Description: embryonic cell
Identifier: WBbt:0006145
Parent terms: is a embryonic cell

Genes expressed here (5):
- pha-4 (Defective pharyngeal development protein 4): (Nematoda Life Stage, in situ reporter) PMID:18587405
- egl-18 (Putative transcription factor egl-18): (Nematoda Life Stage, in situ reporter) PMID:11532911
- med-1 (GATA-type domain-containing protein): (Nematoda Life Stage, in situ reporter) PMID:11463373
- hlh-2 (Helix-loop-helix protein hlh-2): (Nematoda Life Stage, immunohistochemistry) PMID:9187144
- elt-6 (Transcription factor elt-6): (Nematoda Life Stage, in situ reporter) PMID:11532911
